microRNA: hsa-miR-29a-3p (part 3 of 3)
Species: Homo sapiens
Database: DIANA-TarBase v9

Targets supported by HITS-CLIP, PAR-CLIP, continued:
SMC2 SMG1 SMG7 SMG8 SMU1 SNAPC3 SNN SNRNP200 SNRPC SNRPD2 SNX11 SNX8 SOCS5 SOCS7 SON SORL1 SOS1 SOWAHC SP1 SPATS2L SPECC1 SPEG SPIN4 SPPL3 SPRY1
SPRY2 SPRY4 SPRYD4 SPTAN1 SQSTM1 SREK1IP1 SRP14 SRP68 SRRM1 SRSF1 SRSF11 SRSF2 SSR2 ST14 ST3GAL2 STAT3 STAU1 STK35 STK38L STT3A STX16 SUPT5H SV2A SYDE1 SYMPK
SYNCRIP SYNPO TAB2 TACC1 TACC2 TADA2B TAF5 TANC1 TAOK1 TARDBP TASOR TASOR2 TAX1BP1 TBC1D10B TBC1D23 TBCC TBL1XR1 TCF3 TCP1 TCP11L2 TEAD1 TENT4B TES TFE3 TFRC
TGFBRAP1 THOC5 THUMPD1 TIAL1 TIGAR TIGD5 TIMM17A TIMM44 TIPRL TLCD3A TLE3 TLN1 TM7SF3 TM9SF2 TM9SF3 TMED9 TMEM109 TMEM11 TMEM132A TMEM145 TMEM161A TMEM203 TMEM248 TMEM25 TMEM259
TMEM63A TMEM63B TMEM87A TMOD3 TMTC3 TMX4 TNFAIP1 TNFAIP3 TNFSF9 TNKS TNPO2 TNRC6B TNRC6C TOB2 TOE1 TOGARAM1 TOPORS TP53BP1 TP53INP1 TPR TRA2B TRAPPC10 TRIM28 TRIM44 TRIM71
TRIO TRMT6 TRPM7 TRPS1 TRRAP TSC1 TSC22D3 TSNAX TSPAN14 TSPAN3 TST TTC17 TTC19 TTC28 TTLL4 TUBA1A TUBA4A TUBB TUFM TULP4 TUT4 TWSG1 TXNDC15 TXNL4B UBA1
UBA3 UBE2O UBE2Z UBE3A UBN1 UBN2 UBP1 UBQLN1 UBR3 UBTD2 UBTF UBXN7 UCK2 UGP2 UHRF1 UMPS UNK UPF2 URM1 USP36 USP37 USP38 USP42 USP46 USP47
USP6NL USPL1 UTY UVRAG VAC14 VANGL1 VARS1 VASH2 VDAC1 VEGFA VIPAS39 VKORC1L1 VPS18 VPS25 VPS37B VPS37C VWA8 WASF3 WBP11 WBP2 WDFY3 WDR4 WDR48 WDR81 WIPF1
WIPF2 WNK1 WWC1 XBP1 XKR6 XPO5 XPOT XRCC6 YARS1 YIF1B YIPF3 YPEL2 YTHDF3 ZBED6 ZBTB20 ZBTB34 ZBTB43 ZBTB45 ZBTB5 ZC3H12C ZC3H13 ZC3H7B ZCCHC2 ZCCHC24 ZDHHC12
ZDHHC21 ZER1 ZFHX3 ZFX ZFYVE26 ZHX1 ZKSCAN2 ZMYM2 ZMYM4 ZMYND11 ZNF200 ZNF207 ZNF267 ZNF326 ZNF367 ZNF384 ZNF431 ZNF445 ZNF518B ZNF598 ZNF605 ZNF609 ZNF618 ZNF622 ZNF644
ZNF652 ZNF655 ZNF664 ZNF687 ZNF704 ZNF771 ZNF830 ZNF92 ZSCAN25 ZSCAN29 ZZEF1

Targets supported by HITS-CLIP, PAR-CLIP, qCLASH (429):
ABCC1 ABCF1 ABL2 ACACA ACAP2 ACAT2 ACTN4 ADAMTS3 ADH5 AFG3L2 AGO2 AHNAK2 AIMP2 ALAS1 ALG13 ALG3 AMFR AMOTL2 ANAPC2 ANKRD17 ANKRD28 ANKRD33B ANKRD52 ANP32E ANXA5
APOOL ARFGEF2 ARL4C ARL5B ARNT ARPP19 ARRDC4 ASAP2 ATP10A ATP11B ATP1A1 ATP2A2 ATP5F1B ATP6V1F ATP6V1H ATXN2L ATXN7L3 AUP1 AXL BAG6 BAX BCAR1 BCL2L11 BIRC2 BIRC6
BLMH BLTP2 BMAL2 BPNT2 BRAP BRWD3 BTG2 BTRC CACUL1 CALM3 CAPRIN1 CASC3 CAVIN1 CBX2 CBX6 CCDC80 CCNYL1 CCSAP CCT4 CCT7 CD44 CDC25B CEP76 CHD1 CHKA
CHSY1 CLCN5 CLEC2D CLTC CNOT9 COL6A1 COMMD2 COPA COPE CPS1 CPSF1 CPSF7 CREBBP CRIM1 CTDSP2 DAB2IP DAPK1 DBT DCAF5 DCBLD2 DCP2 DCTN5 DCUN1D4 DDA1 DDI2
DDX1 DDX17 DDX21 DDX3Y DDX46 DDX5 DDX52 DENND6A DENR DGKD DHCR24 DHX15 DIP2B DNAJB14 DOT1L DPYSL2 DSC2 DST DVL3 DYNC1H1 DYNLT1 E2F1 EEF2 EHD1 EIF2B4
EIF3J EIF5A EIF6 EPRS1 ERF ERGIC3 ESYT1 EXOC4 EXOSC10 FAM120A FAM91A1 FASN FBN2 FEM1B FERRY3 FIBP FLNA FLNC FMR1 FN1 FRAS1 FSCN1 FSTL1 FZD5 GABARAPL1
GAN GCN1 GIT2 GNAI2 GNAI3 GNL3 GNS GPATCH2 GRK2 GSK3B GTF3C4 H1-2 H1-5 HACD3 HBEGF HERC2 HIF3A HINT3 HIPK2 HMGN3 HNRNPA1 HNRNPA2B1 HS2ST1 HSP90AB1 HSPA1B
HSPA8 HSPG2 ID1 INPPL1 INTS1 IPO9 IRF2BP1 ISG20L2 ITGA5 JARID2 KCMF1 KCNK3 KCTD3 KCTD5 KDM2A KDM3B KDM5A KDM5B KLF2 KLF6 KLHL42 KMT2B KMT2C KMT2D KMT5C
KPNB1 KREMEN2 KRT80 LAMA5 LANCL1 LIN7C LOC128125822 LRIG3 LRRC59 LSM11 LSM14A LTA4H LYSMD1 MACF1 MAP1S MAP4K4 MARCKS MARK3 MAT2A MATCAP2 MAU2 MBD4 MBD6 MED13 MED13L
MED23 MED28 MMADHC MMP15 MMP24 MMS19 MOB1A MOSPD2 MRFAP1 MSL1 MT-ND6 MTMR4 MTSS2 MYBL2 MYO1E N4BP2L1 NAV2 NBAS NDUFV1 NF1 NFAT5 NFIA NFIC NFIX NFS1
NIBAN2 NIPSNAP3A NLRX1 NOL4L NOTCH2 NRAS NRDC NSD1 NUCKS1 NUDCD3 NUDT3 NUFIP2 NUP160 OSTC OTULIN PALM2AKAP2 PANK3 PCOLCE PDIA5 PDXK PGD PHF2 PIGS PITPNM1 PKD1
PKN1 PLEC PLK2 PLXND1 PMPCA POLR3D POLRMT PPP1CC PPP1R15B PPP1R37 PPP1R8 PPP1R9B PPRC1 PRDX3 PRKAB2 PRKDC PSAP PSMB4 PSME4 PTAR1 PTBP3 PTPN1 RAB35 RBAK RBFOX2
RBM33 REL REV3L RIMOC1 RNF213 RNF25 RPLP0 RPS16 RPS24 RPS3 RTL6 SAMTOR SAP18 SCD SDHC SEC24A SEC61A1 SEPSECS SERBP1 SFT2D2 SGK1 SH3BP5L SH3GLB1 SH3PXD2A SIAH2
SIKE1 SKI SLC19A2 SLC25A3 SLC30A7 SLC35B2 SLC35F6 SLC4A7 SMARCC1 SMS SMURF2 SNRPB SNX3 SOD1 SOX12 SOX4 SPAST SPEN SPINT1 SPTLC2 SQLE SRCAP SREBF1 SRGAP1 SRP72
SRRM2 SS18L1 SSR3 STRAP STRN STRN4 STXBP5 THBS1 TICRR TMED2 TMEM127 TMEM134 TMEM179B TMEM183A TMEM33 TMEM54 TMEM65 TMUB2 TNFRSF10B TNFRSF1A TNIK TNRC18 TNS3 TOMM20 TOP2A
TOP2B TPK1 TPP2 TRAF4 TRAM1 TRAM2 TRAPPC2L TSC22D2 TUBA1B TUBB2A TUBB4B TUT7 U2AF2 UACA UBE2K UBE3C UBFD1 UBR4 UBR5 UHMK1 UQCRC1 USP15 USP34 USP7 VAMP2
VAPB VCP VCPIP1 VPS13C VPS35 WAC WDFY1 WDR26 WDR75 WIZ YBX3 YKT6 YOD1 YRDC YTHDF1 YWHAG YY1 ZBTB10 ZBTB37 ZCCHC10 ZCCHC3 ZFP36 ZFP36L1 ZFP91 ZNF282
ZNF292 ZNF512B ZNF608 ZRANB1

Targets supported by HITS-CLIP, qCLASH (371):
MOV10, SNX4, KDM3A, RNF11, RPL13, GFPT1, PPT1, RASA2, ETF1, GPR37, CD164, TRIP13, TRIM56, ATP11A, BLTP3A, UNC13D, LYRM7, PSMA5, HERC4, GPATCH2L, ZMYND19, PTPRK, PIGB, RPL5, MT-CO1,
CIP2A, ZC3H4, PITRM1, RPS18, SND1, SOCS3, GOLGA2, DEPDC1, MMD, TMEM43, DIP2A, MYC, PDGFC, ZFR, FGF2, EMSY, CCAR1, CPNE8, MIA2, YME1L1, SRPRA, APPBP2, SLC2A4RG, VAT1L, THOC2,
NIPSNAP1, RHOBTB3, LSM7, IGF1, GNA13, RARS1, ZKSCAN4, SPRING1, DYRK4, YBX1, VPS16, CAD, AP1M1, TMEM178B, TCF7L2, PAPOLG, MRPL17, ASF1B, IQCJ-SCHIP1, PPP2R2D, PRPS1, ACAA2, USP11, DIP2C, TMEM135,
SLC25A46, TJP1, LIX1L, PPP4R3A, COL7A1, PDE7B, NOVA1, PLAA, PSMB7, SMARCA1, SLC35D4, ANAPC4, RNF169, FNIP2, ACTR3, MAGI2, USP22, SLC12A2, SZT2, SNX24, P2RX5-TAX1BP3, SPCS2, RYBP, VPS36, PHF20L1,
MYO5A, H2BC7, ELOVL6, FRAT2, ABCC4, ACTR2, SLC1A4, SLC25A5, GTF3C5, FECH, SNTB2, TAF11, NDFIP2, SP4, DDX49, DNM3, NR1D1, VIRMA, AHCYL1, PPP6C, SLC16A10, ATAD2B, EXT1, GLRX3, ENSG00000282988,
MTARC1, EFNA5, DCAF6, KHNYN, LRP6, DCTN2, FOSL1, SHROOM2, COPB2, WDR43, GTF2B, TRIM23, SPAG9, CLASP2, UGCG, HMCN1, DYNC2H1, XPNPEP3, NOM1, GGCT, HOMER1, RPS6KC1, SLK, RPS20, MAT2B,
WASL, TNKS2, TRMT2A, DCUN1D5, FKBP4, RPS23, ZDHHC17, BRIP1, ACSF3, RBKS, SDHA, PAPPA, F2RL1, SYDE2, RPS28, VPS13B, CCDC88A, PHLDA1, AMDHD2, NBEA, RAN, LRATD2, CDV3, IGFBP3, MCTP1,
ARID5B, NARF, EFEMP1, ABL1, COL27A1, RTCB, ASPM, ENSG00000288698, FOXO3, CHM, ANKRD13C, NUP188, ZFAND3, KDM1A, HCN2, ENSG00000284431, MEX3B, DMAP1, SACK1H, MGAT4B, OPA1, ZNF791, DLAT, ENSG00000286001, RAB21,
SETD2, GFM1, MPZL1, GFRA1, PTX3, LRRC40, SEH1L, ESRP1, TMEM167A, FBXO28, PPP2CA, HIP1, INPP5F, BRI3BP, DOCK6, SLMAP, BOD1L1, RRAGA, GPR161, HSPA4, UBE2H, CBR1, HCFC2, SRPX, PGM1,
LAP3, GLUD1, APOLD1, IER3, ENSG00000285238, SLC38A2, ZSWIM6, NCEH1, MTX1, BICC1, EPG5, DHX40, GLYR1, OGT, ESYT2, DLD, DYRK2, SSH1, ARL6IP1, RAB11B, EFR3A, NCKAP1, CLPX, AAGAB, FSAF1,
SRPK1, LIN7A, RP2, EEFSEC, ANKRD44, GON4L, ATL2, ANKRD26, FNIP1, UBE2Q1, CCNF, RASAL2, IPO8, CARD10, HIP1R, DENND5B, RICTOR, FLOT2, SKP2, DHX9, HAT1, LAMC1, RTN3, USP3, TMEM256-PLSCR3,
ADNP, UBR1, JMJD6, USP24, EMC8, SLC25A24, SET, TRPC4AP, RBBP4, WASHC3, VHL, RPLP1, HSPA9, HSP90B1, CHN1, MED12, KDM6A, DENND11, PLEKHA5, SUCLA2, KIAA1586, XRCC5, SIK1, RNF168, COL11A1,
PTPRG, NOMO1, CFL2, TMEM181, COX15, SLC35F3, SGCB, YWHAE, RAB33B, TIMCC, SCAMP1, LMLN, ERP29, ENSG00000259522, PTPN12, USP14, CCAR2, IAH1, USO1, MAPK14, PGAM1, TIMM8B, MAP3K11, CHORDC1, ATP5MC3,
APLF, MAP3K9, ENSG00000288550, SMPD4, SENP3-EIF4A1, CCNJ, RPL12, DDX18, HIC1, GCSH, GALNT10, SDC4, HNRNPDL, ENSG00000284946, PI4KA, EGR1, ARPC5, TMEM141, ATF6, TGFB2, TBC1D32, NAA50, CASP2, RPL13A, HSF1,
EIF2AK1, STT3B, METTL2A, ZNF460, ASPNAT, TXNRD1, DCLK1, CDC42BPA, BAG4, CAMSAP1, LOC112694756, B4GALT6, OGFRL1, TBC1D20, GPR107, VPS13A, GOPC, ENSG00000272617, TDP2, CDC42BPB, TMEFF1

Targets supported by Luciferase Reporter Assay (1):
COL10A1

Targets supported by Luciferase Reporter Assay, PAR-CLIP (3):
NAV3, PER1, SERPINH1

Targets supported by Luciferase Reporter Assay, Western Blot (1):
- ESR1 (estrogen receptor 1)

Targets supported by Microarrays (39):
ADAM19, AHR, AKR1C3, AMIGO2, ANGPTL2, ANKRD1, BMP2, C1QTNF6, CADM1, CASP1, CNTN4, CTSK, CXCL8, DUXA, FER1L6, GPNMB, GTPBP2, HSD17B2, IL1R1, IL33R, ITGA8, KCNJ2, LAMA1, LURAP1L, MME,
MMP14, NRG1, OR1J4, PHGDH, PLA2G4A, PLSCR4, RAB27B, RIPOR3, SACK1B, SLC22A4, SLC40A1, TNFAIP6, TSPAN12, VWA5A

Targets supported by Microarrays, PAR-CLIP (3):
NPTX1, IL4R, ANKRD10

Targets supported by Microarrays, PAR-CLIP, qCLASH (1):
AREG

Targets supported by Microarrays, qCLASH (3):
CLDN1, TXNIP, AKR1B1

Targets supported by PAR-CLIP (967):
ZNF827, TRIP6, TUBB6, NUCLEOLIN, EEIG2, HHIP, KLHL23, ATP5F1C, GPRC5A, INHBB, SZRD1, NUF2, WRN, IP6K2, INPP5K, POP7, ILDR2, DLK2, SUB1, ACE, TXLNA, PAK6, RIMBP3, CHEK1, ZKSCAN1,
HS3ST1, S1PR1, WRNIP1, MFF, RPL36, KRIT1, SAMSN1, CDK5RAP1, NHEJ1, EVI5L, IL17RD, APEX1, C15orf40, CDH3, SNAP29, TSEN15, PHLDA2, THY1, MAGEB1, ELMO2, POLR1D, CLPTM1, NIPAL2, CAPZA1, ARMC5,
EIF5, NFKB2, SEC24C, TMEM216, CPNE3, MISP, CDPF1, GPR20, PDP1, C1orf198, RAD1, ADRM1, FCRL5, MSN, UBE2G1, PARP10, LCP1, DPH6, ZNF646, ZNF772, SBF1, ING3, PCDH1, BRD3, UBC,
ADGRA3, SVIP, ATP9B, ZNF451, TTC38, PIH1D1, NAA20, SMARCD1, PPP2R5D, DAZAP2, FADS2, SMURF1, SCAMP3, ARPIN, MYO1G, PLK1, MIB1, CCDC14, ANKS6, ZNF264, IFNAR2, ELF3, ZDHHC16, CUX1, SPECC1L,
IRAK1, GAS2L1, ZNF266, RTN4, FANCC, IL16, ABHD15, SHANK3, BCL11B, RALBP1, TSKU, TCL1A, ZXDB, LCN10, STRIP2, PNPLA6, PARP4, ING1, TUBGCP3, C19orf48P, DCAF8, SHARPIN, PPP1R12C, MARCKSL1, TOMM34,
CKAP5, RBIS, SNRPD3, PTTG1, PIMREG, NUBPL, SURF4, SIGIRR, MROH6, DDHD1, EML6, TNFRSF10A, ZNF397, FYTTD1, PPM1H, OS9, EMC9, TOP3A, TGIF2, NIPBL, IL1RAP, NEK5, TMEM223, HSPA5, MUC5B,
ITPKB, AKT1S1, POLI, LRRC57, KCTD1, ADISSP, RNF10, CD4, NACC2, PREB, GSTO2, ZFP3, PTDSS1, NACC1, WDR41, PIAS2, DERL1, C20orf96, MTRNR2L1, GOLGA4, MBP, AOC2, DEF8, SEC14L1, PLEKHH3,
SPATA2, BYSL, ARGLU1, ANKDD1A, NUDT21, EIF1AD, LFNG, SF3B2, GAK, PRPF6, PEX10, CD63, GRIP1, SMCO2, DGAT1, INHBA, IFNAR1, ZNF318, PSMD11, LDAH, DNASE1L2, TSPAN4, CHMP6, BCORL1, TUBA1C,
MTHFD2, TMEM41B, JHY, PGAP2, DBN1, ST6GALNAC4, KCNS3, CNOT7, KIF18B, ISL2, SLC35A4, ARF5, STAG2, ALKBH5, LRRN1, ACTMAP, SNRK, TRAF1, TADA3, CMTR2, CCT6A, TLCD3B, PFDN2, WNT7B, TRAIP,
PSKH1, DOP1A, VPS29, DNASE2, TBL2, H2AC8, XAB2, BACE2, KNL1, PIBF1, SERTAD2, BLOC1S2, RNF128, SUN2, DNMBP, UTP3, ACOT7, KLF16, CD80, CAPN2, NET1, RNASEK-C17orf49, SCARB1, H2BC11, ZDHHC3,
TBC1D7, MFSD11, SELPLG, RPL7A, ZCCHC7, NAGLU, MAFF, DEF6, KIF2C, SLC2A14, HSPB1, TUT1, ASIC1, OTUD4, SH3BP2, ATP13A3, CD9, SYVN1, BAAT, ACSL3, CBFB, TAF3, HMGA1, PCGF2, METTL13,
ZNF574, SURF6, SACK1G, FBXL18, ARID3A, FGFBP1, GJB3, CRABP2, STX1A, SSB, CLDN12, FARP2, IMPG2, NIPAL1, DAZL, FANCM, ZBTB49, DSE, H2AC17, LMAN2L, LIF, FJX1, VCL, CCNI2, SFT2D3,
TMCC1, MTPAP, SLC36A1, FADS3, UBE2D4, SIPA1, THRA, RASSF3, DMKN, DENND6B, CHST3, CENPO, STK11, DESI2, NIPA2, PCLAF, EXOSC7, HIST1H3B, CEACAM1, PI4KB, PRLHR, CREBL2, THOC7, TPPP, CDK19,
FA2H, CBL, PRCC, BCAT2, SEMA4C, XYLT2, KLHL28, ELOB, USF2, CCDC9, NCAPH, ENSG00000249209, RBM23, KLHL20, STC2, PYCR1, CD38, SACK1F, TCF20, C1orf52, NUTF2, SETX, KDELR2, IST1, ZC3H18,
SCRN1, MYO9B, DHX34, LEPROTL1, AXIN1, MGAT5, SEMA4B, MARK2, MAP2K2, PRPF19, ABCF3, P4HB, AHCY, ATG13, H2AC13, FBRSL1, SLC60A2, SMCHD1, ARC, C6orf47, TMEM258, REEP4, BCL11A, MLC1, ZNF12,
AMN1, ATAD2, CASZ1, SF3A2, DUSP14, TAF15, SLC22A14, RACK1, TMPRSS2, ANO8, ABHD10, RNF111, PPP3R1, DBF4, PPARD, GNPAT, WWTR1, SNHG32, AAR2, PHF5A, TMEM167B, EPN2, ZNF316, FFAR4, ZFTA,
LEMD2, ITGA3, P2RY10, AJM1, HSPH1, MAD2L1BP, SNX1, EEF2K, EIF2B5, WDR3, NELFA, ARHGEF2, JMJD1C, FASTK, ATF7, RSPRY1, GRXCR2, QRSL1, ARHGEF18, MAP2K3, MRPL50, ZNF774, SLC3A2, ZYX, WDR97,
MZT2A, ABHD8, ZNF26, GJB6, ALG6, CHURC1, ZNF714, DDX39B, VSIR, NUMBL, EPCAM, IQCF1, CACTIN, TSPAN19, BNIP3, ARID5A, EEF1D, ANKRD13B, FAM234B, CANT1, MEGF8, C21orf91, FDXR, RER1, BIVM,
MFAP3, ADGRA2, AATF, PEX11G, CXCR4, IL17D, RNF38, TIMELESS, AMBRA1, KLK6, ARHGAP33, HYCC1, TMEM41A, NAA40, NOL9, MRPS33, OPRL1, TTF2, TMEM64, RUSF1, TPRKB, ENSG00000286143, HACL2, PMPCB, LRIG1,
MACC1, STXBP1, RPL15, ENTPD4, NOP53, IGSF1, TFAM, MIDN, ZNF768, NPY1R, DHX33, MCM5, MRPS26, CD209, EPS8L2, EFNA3, PASK, ATP10D, CDCA5, LAD1, STMP1, SRC, NUP58, CACNA2D2, BDP1,
EMC4, EGR2, SCYL1, PHACTR2, VAMP8, ING5, ATXN2, BFAR, NOP56, AHDC1, RNF149, WDR82, SLC39A10, UBE2J2, STIM2, EPHB4, MAF1, BMP1, MRPL37, TRIM37, AZIN1, CYB5R3, ATG16L1, AEN, SFPQ,
PJA2, MTREX, DNAJB4, ZNF382, CLINT1, PPP4C, BASP1, EIF4A3, CLDN11, RNF187, GTPBP1, SRSF6, CLDN3, ACADS, ADCY7, CTNNA1, DPF1, B4GALT1, TLE4, UMOD, CFL1, VMA12, SLC16A14, RAP1A, GTF2E1,
TMUB1, PBXIP1, WDCP, TRAF7, GCNT4, ATG101, HELZ2, SOD2, TAS1R3, CLIP2, TMEM9, CCDC9B, ATP5MC2, SMIM15, DSG2, CDKN1A, PRMT2IP, AP3M2, GJA3, NDUFB6, RGS12, C12orf76, DCAF7, PRRT3, PRKRA,
ENSG00000285382, TYMP, EIF3E, C2orf76, CDH24, MRPL49, RPS27AP5, SFSWAP, PKD2, NPLOC4, GPR174, MAP4, DPY19L3, PRDM4, NSMF, MCUR1, PLP2, CHPF2, MTMR7, TARS2, ATN1, PRG4, BTBD6, PLK3, PSMF1,
P3H2, FAM53B, CYB5B, FXYD5, AGFG2, ZNF629, CLDN2, ZBTB4, TPBG, DCXR, FAM53C, PIK3C2A, NDUFS6, S100A11, OAS3, PARPBP, CAV2, ST3GAL1, SARM1, PTPMT1, H2AC20, TTC7A, NOTCH3, RUBCN, PDXDC1,
PXYLP1, KIF24, ARRB1, ZFHX4, RNF122, LRRC4, PFAS, NREP, ETV4, EXOC7, MRPL18, SMUG1, USF3, SLC25A28, LAMTOR1, TPX2, NUP62, PNISR, SMTN, LNX2, WNT10A, STING1, LATS2, HARS2, CCR5,
KREMEN1, PLOD1, SF3B4, THAP2, FBXO31, SYBU, MAFK, LAMA3, DPF2, H2BC1, SS18L2, RPL6, COL18A1, SAT1, TMED7, HMGCR, IRS4, KCNH6, ANKRD36C, SSPN, TENT4A, NEURL1B, PEMT, POLR3B, ZNF48,
KDM5D, EVPL, C1orf115, DERL2, MID1, CRK, IKZF2, PARD6B, GATAD2A, MUC1, MARVELD3, NOP14, HNRNPH1, SEPTIN11, SBNO2, SDAD1, SELENOI, OSBP, HOMER2, ZEB1, PDCD2, RBM26, FBXL6, UNC93B1, UBXN2A,
ARHGAP29, PHF1, PGM3, RPS29, IMPDH2, ZNF595, KLHL21, AHNAK, HDAC11, EXOSC3, TMEM39B, CFAP251, CLPP, PACSIN2, SCMH1, TAF5L, SLC27A1, SSR1, RUVBL1, ZIK1, RAB14, DIPK2A, AK2, COPS7B, DHRS2,
LGR6, TUSC2, URI1, SLC4A8, ASAH1, TSPYL5, CLHC1, GORASP1, FST, ZNF185, TRIB3, SETD1A, TOR4A, E2F4, TMPRSS6, ATF5, TXN2, RABL6, TERF2IP, CAPN15, BAIAP2, BET1L, PXMP2, NME3, NUDCD2,
TBX3, LPL, CEP104, ATP5MF, GPATCH3, CSF1, PPP2R1B, POC1B-GALNT4, ATG12, HNRNPU, RBBP6, LRFN3, TRAPPC1, ZNF28, CHPF, TM6SF1, SLC38A7, SLC12A6, ALG1, MRGBP, PDCL3, PKP1, TNRC6A, CHMP1A, LY6K,
WBP1L, FGF18, OAS2, KANK1, LUC7L2, TAP1, RPS6KA4, CASP8, ZDHHC18, LRPAP1, RPS4Y1, GFER, TOMM7, CHSY3, GPAM, DMAC2, SLC39A7, ADA, ZDHHC7, OTX2, SH2D3A, KYAT1, HDGF, ZNF160, AP2M1,
DDX10, ITM2C, NOC2L, RPL22, TP53I3, UNC5B, KRI1, NAT1, SERP1, IFT22, SPTSSA, CENPF, RAD23B, DCK, HOXD9, LDHB, ZBTB22, POM121C, ECE1, FOXRED1, MDC1, SNRPD1, PAQR9, ENSA, CCDC174,
HNRNPUL1, GOLGA8A, CNN2, TBC1D30, TRIM41, HELQ, RBM46, SHC1, MFSD12, NLRP2, TMEM94, BLCAP, HMOX2, MAGEB2, GAB2, RAET1L, LZIC, HBD, NUP50, MLLT6, RIOX1, ZNF518A, RAP1GAP2, IRF1, NXF1,
RAB11A, TRAPPC3, SGMS1, NOA1, APOL6, SERTAD1, SYT17, PTGES2, CCNG1, KRT19, TBR1, HOXA11, RNF31, BIRC5, DENND5A, CIB2, TWNK, IKZF4, WASF2, SLC44A4, DAPK3, BCL2L1, HMGXB3, PAQR4, POM121,
CPNE7, NUAK2, OLR1, CDKN1B, NCLN, MAP2K7, JAK3, S100A14, SAMD8, PEAK1, ATXN3, ZBED5, RAC3, SLC26A11, HSPA1L, KCNK1, DIRAS1, FBXO34, CD99L2, FAM185A, HNRNPK, BRD10, APOA1, RXRA, MBD1,
ATG2A, NR2C2AP, TMX3, BRPF3, INKA2, PLA1A, MRPS12, SLC25A44, FAM133A, APBB1IP, WDR83OS, CDIPT, TIA1, CYFIP2, PLCXD2, TCERG1, CCNI, TLR2, ONECUT3, FZD2, ATOSA, NUDCD1, PIP4K2C, PARP1, NDUFA9,
INO80D, HILPDA, ZNF506, FRRS1L, CKB, SAFB, UBE2J1, DVL1, GOSR2, IPO4, RO60, HOXA9, PTPRU, TSN, COL9A1, CLSPN, ADAMTS20, AGPAT1, NAB2, TRIM25, MARCHF9, ZKSCAN7, C8orf33, TBP, MAP3K10,
PGK1, PPFIBP1, GSE1, ZXDC, MIEF2, ZNF324B, ATP6V1G1, TM9SF4, RPL3, DNAH11, SLC18A2, SLC29A3, CIZ1, TXNDC16, MTHFSD, KCNB1, TCF4

Targets supported by PAR-CLIP, qCLASH (96):
RETREG3 RPTOR LRRK1 USP31 LMNB2 TGM2 ARFGAP2 ARHGEF40 FAM241A ABCC2 CHRAC1 SNX19 EPHB3 AP2S1 COMMD7 USP10 EEF1G CNNM2 CPEB2 EHMT1 NPM3 TRIB1 ARHGAP23 ASXL1 THUMPD3
BICD2 ANP32B AIFM2 MKNK2 PDPR COLGALT1 HEATR1 RPL11 WDR1 RAB22A LIMS1 ZNF468 MLLT1 ASPH MBD3 EIF4A2 ZNF408 ARRDC1 FKBP1A H4C3 EHBP1L1 PHB2 NOP9 SLC7A11 MAPKAPK2
DDOST RPL19 TBC1D2 KHSRP PPP1R15A PSMB2 TMEM62 PPIL1 GTPBP4 LSM4 NDFIP1 ATAD5 DPY19L1 FOXK1 IPO7 RRP15 PIK3C3 COIL LMNB1 PABPN1 GNA12 AP3D1 CCT5 STK24 FNBP1
PPM1G ARHGAP11A FUS CCNE1 TBKBP1 ZNF778 MRPL42 EREG TKT DDHD2 IGF2BP2 ULBP2 ARHGEF7 CCDC167 GK5 FZD6 MTCL1 JPT2 CSNK1D H2BC5 MTPN

Targets supported by Western Blot (1):
- TP53 (tumor protein p53)

Targets supported by qCLASH (273):
ALG10B, AP5B1, API5, APOBEC3C, ARF4, ARHGAP11B, ARL1, ASB3, ATF6B, ATP6V0D1, ATR, B3GALNT2, BCL7A, BOP1, BTF3, C11orf68, CASK, CASTOR2, CCDC6, CCNL1, CCNL2, CDC50A, CHCHD10, CHMP1B, CHP1,
CHST14, CLCF1, CLDND1, CNKSR3, COPB1, CPOX, CRLF3, CSTB, CSTF3, CTAGE4, CTAGE8, CYTH1, DAD1, DAZ2, DCAF12L1, DCTN6, DDIT4, DDX41, DEK, DERA, DGKH, DNM2, DOLPP1, DPH3, DPP4,
DPYSL4, DUSP5, DVL2, DYNC2I2, EIF1, EIF1AX, EIF2S3, ENSG00000124593, ENSG00000255439, ENSG00000258539, ENSG00000285589, ENSG00000288725, ENSG00000290230, ERCC8, ERICH1, ETFA, EXOC6B, FAM50A, FARSB, FBLN1, FBXO21, FBXO3, FBXO7, FGD4, FKBP14,
FRK, FTH1, FTL, GAPDH, GOLGA7, GORAB, GTF2I, GYS1, H2BC12, H2BC4, H2BC8, HACD1, HEATR5B, HGH1, HMGB2, HNRNPA3, HNRNPUL2, HOOK3, HOXA10, HOXA13, HPGD, HRK, HSP90AA1, IFT56, IGFN1,
IL11, IL31RA, INTS14, INTS4, ITGB3, IYD, JAZF1, JUN, KCTD9, KLF10, KMT5A, KTI12, LAMB1, LARP4, LMBR1L, LRRC58, LYPLA1, MAK16, MALL, MAP3K3, MAP4K5, MEAF6, MEGF6, METTL1, METTL14,
METTL24, MFAP1, MRPL1, MRPL35, MRPL58, MRPS18C, MRPS23, MT-ATP6, MT-ATP8, MT-CO2, MT-CO3, MT-ND1, MT-ND2, MT-ND4, MT-ND4L, MT-ND5, MTMR14, MYL6, NACA2, NADSYN1, NANS, NECAP2, NFATC2IP, NFE2L1, NIFK,
NOMO3, NOTCH2NLB, NPEPPS, NUDT4, OCRL, P3H4, PABPC1, PARD3, PARVA, PAX8, PBX3, PCMTD1, PDGFA, PEX26, PGBD4, PIGM, PKN3, PPIAL4A, PPP1R18, PPP2R5C, PRDM5, PRKAG2, PSMA7, PTBP1, PTCH2,
PTPRM, PYROXD2, QRFPR, RAB13, RAB1A, RAB38, RAB5IF, RAC1, RAD23A, RAMACL, RANBP3, RAPGEF2, RBM14-RBM4, RCAN1, RCOR3, RELB, RFLNB, RFXAP, RGPD5, RHOB, RIPK2, RNF43, RNF5, RPL14, RPL18A,
RPL31, RPL35, RPL41, RPL8, RPS2, RPS3A, RPS6, RPS8, RPUSD1, RRM2, RRM2B, RSPO3, RTEL1, RTF2, RTL8B, SAMD1, SAMD4A, SCIN, SECISBP2L, SELENOS, SGSH, SH3RF1, SIRT3, SLC15A2, SLC25A33,
SLC35F5, SNX17, SNX6, SPIDR, SRRT, SS18, SUCLG2, SUMO2, SYNC, TAF4B, TATDN2, TBC1D2B, TCEA1, TERF1, TGDS, TGFA, THOC3, TIMMDC1, TLCD5, TLE5, TM4SF18, TMA16, TMEM97, TPM4, TRAPPC14,
TRIM72, TSPAN5, TTLL12, TVP23C-CDRT4, UBA6, UCHL5, UPK3BL2, UTP6, UXT, VAMP3, WASHC2A, WASHC4, WDR62, WIPI2, XPC, YWHAQ, ZC3HAV1L, ZFP36L2, ZFYVE19, ZNF354B, ZNF597, ZNRF3, ZWILCH
